Disease: Parkinson's disease 2
Species: Xenopus tropicalis
Database: Alliance of Genome Resources disease annotations
Description: An early-onset Parkinson's disease that has material basis in mutation in the PRKN gene, which encodes parkin RBR E3 ubiquitin protein ligase, on chromosome 6q25.2-q27.
Identifier: DOID:0060368
Synonyms: autosomal recessive juvenile Parkinson's disease 2; autosomal recessive juvenile Parkinson disease 2; autosomal recessive Parkinson disease, early onset; early onset Parkinsonism with diurnal fluctuation; PARK2; PARK2-related disorders
Parent terms: is a autosomal recessive disease; is a early-onset Parkinson's disease; is a mitochondrial Parkinson's disease
Evidence codes: IEA electronic annotation

Associated genes (3):
- LOC100487584 (uncharacterized LOC100487584): implicated via orthology, IEA based on Mul1 (Dme)
- mul1a (mitochondrial E3 ubiquitin protein ligase 1a): implicated via orthology, IEA based on Mul1 (Dme)
- mul1 (mitochondrial E3 ubiquitin protein ligase 1): implicated via orthology, IEA based on Mul1 (Dme)
